Organism: Homo sapiens
Source: DisGeNET, all sources
Class: Finding

Score 0.1 to 0.3 (10):
GUSB, IDUA, TRIM37, RMRP, PLOD3, ADAMTSL2, SLC17A5, VPS33A, GNPTAB, DYNC2H1

Disease: J-shaped sella turcica
UMLS: C1854718
